Organism: Drosophila melanogaster
Source: TransmiR v3, ChIP-seq

Level 1: binding at a predicted promoter (144):
- dme-mir-4913
- dme-mir-184
- dme-mir-263a
- dme-mir-2282
- dme-mir-317
- dme-mir-34
- dme-mir-9a
- dme-mir-11
- dme-mir-310
- dme-mir-308
- dme-mir-999
- dme-mir-279
- dme-mir-4962
- dme-mir-2a-2
- dme-mir-974
- dme-mir-9379
- dme-mir-iab-8
- dme-mir-991
- dme-mir-4940
- dme-mir-4981
- dme-mir-4953
- dme-mir-1012
- dme-mir-4915
- dme-mir-1013
- dme-mir-3644
- dme-mir-278
- dme-mir-313
- dme-mir-4955
- dme-mir-973
- dme-mir-4951
- dme-mir-970
- dme-mir-10
- dme-mir-3641
- dme-mir-281-1
- dme-mir-4982
- dme-mir-4964
- dme-mir-312
- dme-mir-996
- dme-mir-9374
- dme-mir-9371
- dme-mir-275
- dme-mir-282
- dme-mir-125
- dme-mir-4946
- dme-mir-992
- dme-mir-4956
- dme-mir-1017
- dme-mir-967
- dme-mir-305
- dme-mir-1010
- dme-mir-997
- dme-mir-1003
- dme-mir-4969
- dme-mir-965
- dme-mir-2500
- dme-mir-4944
- dme-mir-4941
- dme-mir-303
- dme-mir-2a-1
- dme-mir-986
- dme-mir-2279
- dme-mir-4977
- dme-mir-4949
- dme-mir-9377
- dme-mir-13b-2
- dme-mir-276a
- dme-bantam
- dme-mir-190
- dme-mir-11182
- dme-mir-9378
- dme-mir-307a
- dme-mir-277
- dme-mir-13a
- dme-mir-4943
- dme-mir-4972
- dme-mir-4952
- dme-mir-iab-4
- dme-mir-4910
- dme-mir-4958
- dme-mir-4960
- dme-mir-283
- dme-mir-4954
- dme-mir-2489
- dme-mir-9c
- dme-mir-9370
- dme-mir-2495
- dme-mir-31b
- dme-mir-306
- dme-mir-9388
- dme-mir-993
- dme-mir-2496
- dme-mir-987
- dme-mir-92a
- dme-mir-4945
- dme-mir-9b
- dme-mir-2c
- dme-mir-9384
- dme-mir-2498
- dme-mir-4984
- dme-mir-33
- dme-mir-972
- dme-mir-4967
- dme-mir-14
- dme-mir-995
- dme-mir-276b
- dme-mir-9369
- dme-mir-980
- dme-mir-281-2
- dme-mir-2492
- dme-mir-375
- dme-mir-2493
- dme-mir-1005
- dme-mir-982
- dme-mir-304
- dme-mir-2b-1
- dme-mir-124
- dme-mir-9385
- dme-mir-4968
- dme-mir-2b-2
- dme-mir-966
- dme-let-7
- dme-mir-4985
- dme-mir-4978
- dme-mir-13b-1
- dme-mir-2491
- dme-mir-7
- dme-mir-100
- dme-mir-92b
- dme-mir-1015
- dme-mir-2283
- dme-mir-3643
- dme-mir-4965
- dme-mir-311
- dme-mir-79
- dme-mir-3645
- dme-mir-9380
- dme-mir-9373
- dme-mir-4957
- dme-mir-8
- dme-mir-998
- dme-mir-4987
- dme-mir-10404
- dme-mir-280
- dme-mir-12

Transcription factor: ph-p (polyhomeotic proximal)
